Organism: Homo sapiens
Source: DSigDB
Evidence: ChEMBL activity

Targets (8):
- MAPT (microtubule associated protein tau): Potency 22387.2 nM
- ALDH1A1 (aldehyde dehydrogenase 1 family member A1): Potency 12589.3 nM; Potency 7943.3 nM
- HPGD (15-hydroxyprostaglandin dehydrogenase): Potency 28183.8 nM; Potency 10000.0 nM
- ALOX15 (arachidonate 15-lipoxygenase): Potency 12589.3 nM
- CYP3A4 (cytochrome P450 family 3 subfamily A member 4): Potency 7943.3 nM
- KAT2A (lysine acetyltransferase 2A): Potency 39810.7 nM
- MAPK1 (mitogen-activated protein kinase 1): Potency 31622.8 nM
- HSD17B10 (hydroxysteroid 17-beta dehydrogenase 10): Potency 31622.8 nM

Compound: Azinphos-methyl
